PSMC4
Homo sapiens, miEAA, NPInter mature

microRNAs (2):
- hsa-miR-331-3p
- hsa-miR-877-3p
